Organism: Homo sapiens
Source: ChEA3 tissue library, liver
Content: genes co-expressed with the factor in samples of this tissue

Co-expressed genes (300):
CHGA, CLCA1, HEPACAM2, FABP6, ACE2, CFC1, ATOH1, LYPD8, PDE9A, MUC13, ITM2C, SERPINE3, FCGBP, FRZB, CEACAM7, TUBA3GP, INSM1, NEURL1, RARRES1, SLC7A4, BNIP5, MUC2, DUOX2, RP11-476I15.6, ATP1A1,
CFC1B, SLC26A3, CDX1, CDH17, CDX2, CPA2, CDC42EP5, MELTF, RP11-5P18.10, DLX5, RP11-118M12.2, TM9SF4, APOOP3, OSR2, PRDM16, GRAMD4P6, SLPI, UPK2, LRATD1, POU4F1, CKB, RP11-393M18.5, ERP27, PGAP6, CRABP1,
EGFL6, CHPF, RP1-172N19.1, HPCAL4, OR6C2, OR7E4P, RSPO2, HIF3A, CLDN6, FGF9, TXNP7, LRRN4, GDF15, RP5-1168A5.1, NXPE2, COL11A1, HEPH, COL8A2, OC90, CA4, RETNLB, FGF4, NPPB, RPL31P53, DNM2,
GSDME, BCAR1, IGF2, REM2, GATA6, VN1R76P, HOXD13, RPS24P1, MMP15, PLTP, BTNL3, TBC1D16, CRYBG2, TMEM98, CCDC8, NXPE4, SLC25A47P1, SOCS3, PCDHB2, AGRN, YRDCP3, LMCD1, AMBN, UNC5B, ARID3A,
RPL7P40, HK2, C1QL2, CLIC5, HCN4, CLDN4, GAL3ST3, TMEM151A, MEST, MC3R, CA11, GUCA2A, COL3A1, DUSP5, TM4SF20, DUSP4, PLD3, TPRN, CILP2, SOCS2P2, COL21A1, FAM27E4, SLC8A2, KRT31, SERINC2,
RP11-757F18.3, KLF5, CIB2, SMTNL2, PHOX2A, CREB3L1, ACLY, PCDHAC1, B3GNT3, BHLHE23, CBX4, ANXA13, PRSS22, FBXO2, LMTK3, GRIN3B, OR8S1, CILP, PAQR8, TMEM132C, TAC3, NDRG1, MESTP2, FMOD, UBE2V1P8,
USP11, SLC37A1, SP9, SFTPD, FER1L6, AC005794.1, FBLN1, KRT35, FAM131C, ADAM2, OR2T4, PLAGL2, KERA, DIPK1C, CELA3A, GCNT3, NRG3, PLEKHG6, PTPRF, LHFPL7, METRNL, CEACAM18, CENPVL3, LRP10, FAM171A2,
RAB11FIP1, KCNK12, MTCH1, SOX4, PRKG2, EFNB2, SPINT1, RNF186, SP6, GOLM1, MEP1A, MFAP2, ARHGEF18, CYMP, MMP23B, RP11-350D17.3, ISL1, TIMM9P3, LRRN1, TAAR4P, ISYNA1, CDK16, DHCR7, ISX, NDUFA5P5,
DMWD, GNAS, CD276, CPD, BCRP7, MIDN, TMEM181, APLP1, GSTM3, CPZ, CARS1P1, FBLN5, CDKN1A, ZNF652P1, FOXP4, JUP, SBK1, BCL2L1, AC006026.12, H1-10, ITPKA, SPRR4, LRRC1, FAM219A, SEC24C,
REN, DGCR2, BSG, NECTIN1, FGF17, RP11-29O6.2, KB-1410C5.4, TRAV37, UGT2A3P7, NHSL3, MAGED2, HES5, MAPK13, SEZ6L2, OR5D17P, RP11-379K17.2, DLX3, MSX2, SDF4, RAB11FIP5, MARK2, MAGEL2, PCDHA12, TMC6, FUT5,
B3GNT6, RHPN2, CARD10, ITPR3, OR9L1P, MAP2K1P1, TMPRSS11E, DAPK3, CRISPLD2, EVX2, SYNGR3, RFLNA, SOSTDC1, RPRML, RP11-726G23.12, SCT, TTC29, B3GNT5, SH3GL1, KIF5C, ATP6V1B1, RP13-313G19.2, RP5-1116H23.1, DNASE1, B3GNT8,
MYO1D, B4GALT1, WFS1, HKDC1, MRGPRG, NCK2, THBD, RPL30P1, TTYH3, SLC5A12, GPA33, RHOBTB2, CABLES2, NKX2-8, SLC22A8, ITGA6, LL0XNC01-37G1.2, UGCG, ID3, RP11-468N14.5, TNFRSF21, GSC2, NECTIN2, CCDC184, RP5-1187M17.10

Transcription factor: FEV (FEV transcription factor, ETS family member)
